Organism: Homo sapiens
Source: Comparative Toxicogenomics Database

Marker or mechanism genes (6):
- EIF2AK3 (eukaryotic translation initiation factor 2 alpha kinase 3): PMID 21685912
- MAPT (microtubule associated protein tau): PMID 12325083, 19458322, 21685912, 25402454
- MOBP (myelin associated oligodendrocyte basic protein): PMID 21685912
- SRSF2 (serine and arginine rich splicing factor 2): PMID 25402454
- STX6 (syntaxin 6): PMID 21685912
- TRA2B (transformer 2 beta homolog): PMID 25402454

Disease: Supranuclear Palsy, Progressive
Identifier: MESH:D013494
